GO0006817 phosphate ion transport
Mus musculus, miEAA, miRWalk GO mature

microRNAs (7):
mmu-miR-19b-3p, mmu-miR-340-5p, mmu-miR-301b-3p, mmu-miR-758-3p, mmu-miR-17-5p, mmu-let-7b-5p, mmu-miR-7b-5p
